Organism: Homo sapiens
Source: Rat Genome Database disease ontology annotations
Evidence codes: EXP inferred from experiment; IAGP association of genotype and phenotype

Genes annotated directly (276):
- AARS1: IAGP from ClinVar PMID:25741868
- ABCA4: IAGP from ClinVar PMID:10413692
- ABCB4: IAGP from ClinVar PMID:17726488
- ABCC9: IAGP from ClinVar PMID:22608503
- ACADM: IAGP from ClinVar PMID:11346377
- ACTL6A: IAGP from ClinVar PMID:25741868
- ADAMTS2: IAGP from ClinVar PMID:28492532
- ALDH18A1: IAGP from ClinVar PMID:28492532
- ALX4: IAGP from ClinVar PMID:19692347
- ANKRD11: IAGP from ClinVar PMID:25741868
- ARHGEF15: IAGP from ClinVar PMID:28492532
- ARID1A: IAGP from ClinVar PMID:28492532
- ARID1B: IAGP from ClinVar; IAGP from ClinVar PMID:10361086; IAGP from ClinVar PMID:25674384; 1 more
- ASS1: IAGP from ClinVar PMID:11941481
- ASXL1: IAGP from ClinVar PMID:16412590
- ATP1A3: IAGP from ClinVar PMID:25624492
- ATP7A: IAGP from ClinVar PMID:28492532
- ATP7B: IAGP from ClinVar PMID:18373411
- ATRX: IAGP from ClinVar PMID:25741868
- AVPR2: IAGP from ClinVar PMID:15872203
- B4GALT7: IAGP from ClinVar PMID:28492532
- BICD2: IAGP from ClinVar PMID:28492532
- BPTF: IAGP from ClinVar PMID:28942966
- BRAF: IAGP from ClinVar PMID:17704260; IAGP from ClinVar PMID:24033266
- BRAT1: IAGP from ClinVar PMID:22279524
- C19orf12: IAGP from ClinVar PMID:25741868
- CACNA1A: IAGP from ClinVar PMID:11439943; IAGP from ClinVar PMID:25741868; IAGP from ClinVar PMID:26467025
- CACNA1E: IAGP from ClinVar PMID:30343943
- CACNA1G: IAGP from ClinVar PMID:28492532
- CANT1: IAGP from ClinVar PMID:25741868
- CARS2: IAGP from ClinVar PMID:28492532
- CDK13: IAGP from ClinVar PMID:25741868
- CDK5RAP2: IAGP from ClinVar PMID:27391121
- CEMIP2 (cell migration inducing hyaluronidase 2): IAGP from ClinVar PMID:25741868
- CEP152 (centrosomal protein 152): IAGP from ClinVar PMID:18414213
- CEP41: IAGP from ClinVar PMID:22246503
- CHAMP1: IAGP from ClinVar PMID:25741868
- CHAT: IAGP from ClinVar PMID:28492532
- CHD7: IAGP from ClinVar PMID:25741868
- CHIT1: IAGP from ClinVar PMID:25741868
- CHRNB2: IAGP from ClinVar PMID:26467025
- CHST14: EXP from CTD PMID:20842734
- CLTC: IAGP from ClinVar; IAGP from ClinVar PMID:25741868
- CNKSR2: IAGP from ClinVar PMID:25741868
- COASY: IAGP from ClinVar PMID:25741868
- COG4: IAGP from ClinVar; IAGP from ClinVar PMID:19494034
- COL11A1: IAGP from ClinVar PMID:16199547; IAGP from ClinVar PMID:28492532
- COL11A2: IAGP from ClinVar PMID:24033266; IAGP from ClinVar PMID:28492532
- COL12A1: IAGP from ClinVar PMID:25741868; IAGP from ClinVar PMID:28492532
- COL1A1: IAGP from ClinVar; IAGP from ClinVar PMID:10739762; IAGP from ClinVar PMID:16786509; 2 more
- COL1A2: IAGP from ClinVar PMID:11288717; IAGP from ClinVar PMID:12362985; IAGP from ClinVar PMID:17078022; 2 more
- COL2A1: IAGP from ClinVar; IAGP from ClinVar PMID:20179744; IAGP from ClinVar PMID:25741868; 1 more
- COL3A1 (collagen type III alpha 1 chain): IAGP from ClinVar; IAGP from ClinVar PMID:21270786; IAGP from ClinVar PMID:25741868
- COL4A1: IAGP from ClinVar; IAGP from ClinVar PMID:25741868; IAGP from ClinVar PMID:26467025
- COL4A2: IAGP from ClinVar PMID:25741868
- COL5A1: IAGP from ClinVar; IAGP from ClinVar PMID:22696272; IAGP from ClinVar PMID:25741868; 1 more
- COL5A2 (collagen type V alpha 2 chain): IAGP from ClinVar PMID:17576681; IAGP from ClinVar PMID:25741868
- COL6A1: IAGP from ClinVar PMID:20302629
- COL6A2: IAGP from ClinVar PMID:17886299
- COL6A3: IAGP from ClinVar PMID:15689448
- COL9A1: IAGP from ClinVar PMID:25741868
- COL9A2: IAGP from ClinVar PMID:28492532
- COL9A3: IAGP from ClinVar PMID:25741868
- COMP: EXP from CTD PMID:9887340
- CREBBP: IAGP from ClinVar PMID:16757948; IAGP from ClinVar PMID:20684013; IAGP from ClinVar PMID:25741868
- CRELD1: IAGP from ClinVar PMID:25741868
- CRYBA1: IAGP from ClinVar PMID:11006214
- CSNK2A1: IAGP from ClinVar PMID:27048600
- CTCF: IAGP from ClinVar PMID:25741868
- CTNNB1: IAGP from ClinVar; IAGP from ClinVar PMID:25741868
- CTSK (cathepsin K): IAGP from ClinVar PMID:10074491
- CYFIP2: IAGP from ClinVar PMID:21107423
- CYP11B2: IAGP from ClinVar PMID:12788848
- DARS2: IAGP from ClinVar PMID:17384640; IAGP from ClinVar PMID:25741868
- DCHS1: IAGP from ClinVar PMID:25741868
- DDX3X: IAGP from ClinVar PMID:25741868
- DEAF1: IAGP from ClinVar; IAGP from ClinVar PMID:28492532
- DHCR7: IAGP from ClinVar PMID:11241839
- DIAPH1: IAGP from ClinVar PMID:25741868
- DLG4: IAGP from ClinVar PMID:25741868
- DNAJB6: IAGP from ClinVar PMID:17576681; IAGP from ClinVar PMID:25741868
- DNMT3A: IAGP from ClinVar PMID:25741868; IAGP from ClinVar PMID:28492532
- DOCK8: IAGP from ClinVar PMID:28492532
- DOT1L: IAGP from ClinVar PMID:37827158
- DRP2: IAGP from ClinVar PMID:25741868
- DSP: IAGP from ClinVar PMID:25741868
- DVL1: IAGP from ClinVar PMID:25741868
- DYNC1H1: IAGP from ClinVar; IAGP from ClinVar PMID:22368300
- DYNC2I1: IAGP from ClinVar PMID:25741868
- EARS2: IAGP from ClinVar PMID:22492562
- EBF3: IAGP from ClinVar; IAGP from ClinVar PMID:25741868
- ECEL1: IAGP from ClinVar PMID:23236030
- EFEMP1: IAGP from ClinVar PMID:25741868
- EMC1: IAGP from ClinVar PMID:25741868
- EP300: IAGP from ClinVar; IAGP from ClinVar PMID:25741868
- EXT1 (exostosin glycosyltransferase 1): IAGP from ClinVar PMID:25741868
- EXT2 (exostosin glycosyltransferase 2): IAGP from ClinVar PMID:25741868
- FAS: IAGP from ClinVar PMID:28492532
- FASLG: IAGP from ClinVar PMID:28492532
- FAT1: IAGP from ClinVar PMID:28492532
- FAT4: IAGP from ClinVar PMID:25741868
- FBN1: IAGP from ClinVar; IAGP from ClinVar PMID:10874320; IAGP from ClinVar PMID:11700157; 9 more
- FBN2: IAGP from ClinVar PMID:24033266; IAGP from ClinVar PMID:25741868; IAGP from ClinVar PMID:28492532
- FGD1: IAGP from ClinVar PMID:25741868
- FKRP: IAGP from ClinVar PMID:25741868
- FLNA: IAGP from ClinVar PMID:17576681; IAGP from ClinVar PMID:23032111; IAGP from ClinVar PMID:25741868
- FLNB: IAGP from ClinVar PMID:16752402
- FRMD7: IAGP from ClinVar PMID:26268155
- GAA (alpha glucosidase): IAGP from ClinVar PMID:11071489
- GABRB2: IAGP from ClinVar PMID:25741868
- GABRG2: IAGP from ClinVar PMID:11326275; IAGP from ClinVar PMID:25741868
- GALNS: IAGP from ClinVar PMID:15235041
- GBE1 (1,4-alpha-glucan branching enzyme 1): IAGP from ClinVar PMID:25741868
- GFAP: IAGP from ClinVar PMID:11138011
- GFER: IAGP from ClinVar PMID:25741868
- GGCX: IAGP from ClinVar PMID:18800149
- GHR: IAGP from ClinVar PMID:1999489
- GJB2: IAGP from ClinVar PMID:10204859; IAGP from ClinVar PMID:10376574
- GNAS: IAGP from ClinVar PMID:25741868
- GNB1: IAGP from ClinVar PMID:25741868
- GPHN: IAGP from ClinVar PMID:28492532
- GRIA3: IAGP from ClinVar PMID:29016847
- GRIN2B: IAGP from ClinVar PMID:25741868
- H1-4: IAGP from ClinVar PMID:23945933
- HARS1: IAGP from ClinVar PMID:25741868
- HCFC1: IAGP from ClinVar PMID:17576681
- HEXA: IAGP from ClinVar PMID:12108829
- HNF1A: IAGP from ClinVar PMID:25741868
- IFT74: IAGP from ClinVar PMID:25741868
- IGHMBP2: IAGP from ClinVar PMID:25741868
- IPO8 (importin 8): IAGP from ClinVar PMID:25741868
- IRF2BPL: IAGP from ClinVar PMID:25741868
- KAT6B: IAGP from ClinVar PMID:25741868
- KCNH2 (potassium voltage-gated channel subfamily H member 2): IAGP from ClinVar PMID:10973849; IAGP from ClinVar PMID:18675227
- KCNQ2: IAGP from ClinVar PMID:25741868
- KCNT1: IAGP from ClinVar PMID:25741868
- KCNV2: IAGP from ClinVar PMID:28492532
- KDM5B: IAGP from ClinVar PMID:28492532
- KIF1B: IAGP from ClinVar PMID:25741868
- KMT2D: IAGP from ClinVar PMID:20711175; IAGP from ClinVar PMID:21280141; IAGP from ClinVar PMID:28492532
- KMT5B: IAGP from ClinVar PMID:25741868
- KRAS: IAGP from ClinVar PMID:25741868
- KRT9: IAGP from ClinVar PMID:22262370
- LAMA1: IAGP from ClinVar PMID:25741868
- LRP2: IAGP from ClinVar PMID:24406863; IAGP from ClinVar PMID:25158045
- LTBP2: IAGP from ClinVar PMID:28492532
- LTBP4: IAGP from ClinVar; IAGP from ClinVar PMID:25741868
- MAGEL2: IAGP from ClinVar PMID:25473036
- MAP2K1: IAGP from ClinVar PMID:17366577
- MAP2K2: IAGP from ClinVar PMID:24033266
- MED12: IAGP from ClinVar PMID:25741868
- MED13: IAGP from ClinVar PMID:25741868
- MEFV: IAGP from ClinVar PMID:10090880
- MFAP5 (microfibril associated protein 5): IAGP from ClinVar PMID:28492532
- MKS1: IAGP from ClinVar PMID:16415886
- MPI: IAGP from ClinVar PMID:28492532
- MPO: IAGP from ClinVar PMID:15108282
- MRPL3 (mitochondrial ribosomal protein L3): IAGP from ClinVar PMID:28492532
- MT-CO1: IAGP from ClinVar PMID:15647368
- MT-RNR1 (mitochondrially encoded 12S RNA): IAGP from ClinVar PMID:24033266; IAGP from ClinVar PMID:25741868
- MT-TE: IAGP from ClinVar PMID:28027978
- MT-TL1: IAGP from ClinVar PMID:12729737
- MT-TT: IAGP from ClinVar PMID:31965079
- MT-TV: IAGP from ClinVar PMID:31965079
- MT-TY: IAGP from ClinVar PMID:11071502
- MTFMT: IAGP from ClinVar PMID:21907147
- MVK: IAGP from ClinVar PMID:10369261
- MYH11: IAGP from ClinVar PMID:25741868
- MYH6 (myosin heavy chain 6): IAGP from ClinVar PMID:28492532
- MYLK (myosin light chain kinase): IAGP from ClinVar PMID:25741868
- MYO18B: IAGP from ClinVar PMID:25741868
- NAA10: IAGP from ClinVar PMID:25741868
- NADK2: IAGP from ClinVar PMID:28492532
- NADSYN1: IAGP from ClinVar PMID:25741868
- NBAS: IAGP from ClinVar PMID:25741868
- NEXMIF: IAGP from ClinVar; IAGP from ClinVar PMID:28492532
- NF1: IAGP from ClinVar PMID:10678181
- NFIX: IAGP from ClinVar; IAGP from ClinVar PMID:17576681
- NLRP3: IAGP from ClinVar PMID:11687797
- NONO: IAGP from ClinVar PMID:25741868
- NOTCH1: IAGP from ClinVar PMID:25741868; IAGP from ClinVar PMID:28492532
- NR2F1: IAGP from ClinVar PMID:28492532
- NSD1: IAGP from ClinVar PMID:15452385
- NTHL1: IAGP from ClinVar PMID:25741868
- OBSL1: IAGP from ClinVar PMID:19481195; IAGP from ClinVar PMID:25741868
- OPA3: IAGP from ClinVar PMID:25741868
- PACS1: IAGP from ClinVar PMID:28492532
- PAK1: IAGP from ClinVar PMID:25741868
- PCCB: IAGP from ClinVar PMID:28492532
- PCNT: IAGP from ClinVar PMID:28492532
- PDGFRB: IAGP from ClinVar PMID:28492532
- PHF6: IAGP from ClinVar PMID:12415272
- PHIP: IAGP from ClinVar; IAGP from ClinVar PMID:16199547; IAGP from ClinVar PMID:25741868
- PHKA2 (phosphorylase kinase regulatory subunit alpha 2): IAGP from ClinVar PMID:10330341; IAGP from ClinVar PMID:17576681
- PIGO: IAGP from ClinVar PMID:22683086
- PIGT (phosphatidylinositol glycan anchor biosynthesis class T): IAGP from ClinVar PMID:24906948; IAGP from ClinVar PMID:25741868
- PIK3CA: IAGP from ClinVar PMID:27631024
- PIK3R2: IAGP from ClinVar PMID:28492532
- PKD1: IAGP from ClinVar PMID:25741868
- PLA2G6: IAGP from ClinVar PMID:25741868
- PLEKHG5: IAGP from ClinVar PMID:28492532
- PLOD1: IAGP from ClinVar PMID:10874315; IAGP from ClinVar PMID:25741868
- POGLUT1: IAGP from ClinVar PMID:28492532
- POLD1: IAGP from ClinVar PMID:25741868
- POLG: IAGP from ClinVar; IAGP from ClinVar PMID:28492532
- POLR3B: IAGP from ClinVar PMID:22036171; IAGP from ClinVar PMID:22036172
- POMT2: IAGP from ClinVar; IAGP from ClinVar PMID:28492532
- PPM1D: IAGP from ClinVar PMID:25741868
- PPP5C: IAGP from ClinVar PMID:35361529
- PTCH1: IAGP from ClinVar PMID:25637381; IAGP from ClinVar PMID:25741868
- PTEN: IAGP from ClinVar PMID:20301661; IAGP from ClinVar PMID:23161105
- PTPN11: IAGP from ClinVar PMID:11704759; IAGP from ClinVar PMID:15520399; IAGP from ClinVar PMID:24033266
- PUF60 (poly(U) binding splicing factor 60): IAGP from ClinVar; IAGP from ClinVar PMID:25741868
- PYCR1 (pyrroline-5-carboxylate reductase 1): IAGP from ClinVar PMID:25741868
- PYROXD1: IAGP from ClinVar PMID:25741868
- RAF1: IAGP from ClinVar PMID:17603482
- RERE: IAGP from ClinVar PMID:28492532
- RPS6KA3: IAGP from ClinVar PMID:25741868
- RYR2: IAGP from ClinVar PMID:23861362
- RYR3: IAGP from ClinVar; IAGP from ClinVar PMID:28492532
- SACS: IAGP from ClinVar PMID:19779133
- SAMD9: IAGP from ClinVar PMID:28492532
- SAMD9L: IAGP from ClinVar PMID:25741868
- SCN11A: IAGP from ClinVar PMID:28492532
- SCN2A: IAGP from ClinVar PMID:25741868
- SCN3A: IAGP from ClinVar PMID:25741868
- SCN4A: IAGP from ClinVar PMID:1310898
- SELENON: IAGP from ClinVar PMID:25741868
- SETBP1: IAGP from ClinVar PMID:25741868; IAGP from ClinVar PMID:28492532
- SETD1B: IAGP from ClinVar PMID:25741868
- SHANK3: IAGP from ClinVar PMID:25188300
- SKI: IAGP from ClinVar PMID:25741868
- SLC12A2: IAGP from ClinVar PMID:25741868
- SLC18A2: IAGP from ClinVar PMID:25741868
- SLC25A4: IAGP from ClinVar PMID:25741868
- SLC2A1 (solute carrier family 2 member 1): IAGP from ClinVar PMID:25741868
- SLC2A10: IAGP from ClinVar PMID:16550171; IAGP from ClinVar PMID:17935213; IAGP from ClinVar PMID:18774132
- SLC6A1: IAGP from ClinVar; IAGP from ClinVar PMID:25865495
- SMAD3: IAGP from ClinVar; IAGP from ClinVar PMID:25741868
- SNAP25: IAGP from ClinVar PMID:25741868
- SOS1: IAGP from ClinVar PMID:25741868
- SOS2: IAGP from ClinVar PMID:28492532
- SPOP: IAGP from ClinVar PMID:25741868
- SPTBN1: IAGP from ClinVar PMID:25741868
- SRCAP: IAGP from ClinVar PMID:23621943
- STK11: IAGP from ClinVar PMID:25741868
- SYT1: IAGP from ClinVar PMID:25741868
- SYT2: IAGP from ClinVar PMID:25192047
- TBK1 (TANK binding kinase 1): IAGP from ClinVar PMID:25700176
- TERT (telomerase reverse transcriptase): IAGP from ClinVar PMID:28492532
- TGFB2: IAGP from ClinVar PMID:22772368; IAGP from ClinVar PMID:25046559
- TGFB3: IAGP from ClinVar PMID:25741868
- TGFBI: IAGP from ClinVar PMID:11923233
- TGFBR1: IAGP from ClinVar; IAGP from ClinVar PMID:16596670
- TGFBR2: IAGP from ClinVar PMID:21270064; IAGP from ClinVar PMID:25741868
- TH: IAGP from ClinVar PMID:20056467
- TLK2: IAGP from ClinVar PMID:25741868
- TNXB: IAGP from ClinVar; IAGP from ClinVar PMID:25741868
- TRAF7: IAGP from ClinVar PMID:25741868
- TRMT1 (tRNA methyltransferase 1): IAGP from ClinVar PMID:25741868
- TRMU: IAGP from ClinVar PMID:19732863
- TRPS1: IAGP from ClinVar PMID:11112658
- TRPV4: IAGP from ClinVar PMID:15152081; IAGP from ClinVar PMID:19232556; IAGP from ClinVar PMID:28492532
- TSC2: IAGP from ClinVar PMID:25741868
- TUBGCP6: IAGP from ClinVar PMID:28492532
- VPS13B: IAGP from ClinVar; IAGP from ClinVar PMID:15141358
- VWF: IAGP from ClinVar PMID:11686103
- WDR19: IAGP from ClinVar PMID:23683095
- WDR44 (WD repeat domain 44): IAGP from ClinVar PMID:25741868
- WDR45: IAGP from ClinVar PMID:23176820
- YARS2 (tyrosyl-tRNA synthetase 2): IAGP from ClinVar PMID:25741868
- YPEL3: IAGP from ClinVar PMID:25741868
- ZC4H2: IAGP from ClinVar PMID:25741868
- ZMYND11: IAGP from ClinVar PMID:25217958
- ZNF469: EXP from CTD PMID:18452888; IAGP from ClinVar; IAGP from ClinVar PMID:25741868; 1 more
- ZSWIM6: IAGP from ClinVar PMID:28492532

Genes annotated directly: IAGP from ClinVar (59):
CHD8, ANK2, PRKG1, KMT2E, BCOR, NCOR1, MYH9, TBX1, TRRAP, DYRK1A, LRP5, MED13L, MYT1L, RPS23, MACF1, CHMP2B, ASXL3, ATP2B1, EMILIN1, KAT6A, ZBTB18, PAPPA2, AGO2, GJC2, TIMM44,
HNRNPU, MID1, SMARCB1, TOPORS, MT-ND4, SON, ARX, EHMT1, SMS, ASH1L, MTOR, KDM1A, ZNF865, TSC1, SCAF1, ARHGEF9, HSPB1, B4GALNT1, WDR81, EEF2, CACNA1C, DDHD1, ELP2, SETX, EZH2,
CASK, MT-ATP6, STAG1, DHX29, USP9X, SRPK3, DLG3, ZNF711, TCF20

Further genes annotated to more specific terms (19):
AC109446.2 B3GALT6 BCL10 BPNT2 CSGALNACT1 EFEMP2 EXOC6B FOXC1 GZF1 KIF22 LOC130059718 MUS81 PITX2 PRDM5 RNU5B-1 SMARCA2 UBE3B UTP20 XYLT1

Disease: Joint Instability
Lack of stability of a joint or joint prosthesis.
Identifier: DOID:9005077
Synonyms: joint hypermobilities; Joint Hypermobility; Joint Instabilities; Joint Laxities; joint laxity
Parent terms: is a arthropathy
Child terms with annotated genes: arterial tortuosity syndrome (5); Van Maldergem syndrome (3); Ohdo syndrome, SBBYS variant (3); Desbuquois dysplasia (3); joint laxity, short stature, and myopia (1); neurodevelopmental disorder with seizures and joint laxity (1); spondyloepimetaphyseal dysplasia with joint laxity (3); chondrodysplasia with joint dislocations gPAPP type (1); De Hauwere syndrome (2); Familial Joint Laxity (1); Brittle Cornea Syndrome (3)
